# podocyte cell migration

Organism: Canis lupus familiaris
Source: Gene Ontology annotations
Aspect: biological process
Evidence codes: IEA electronic annotation

The orderly movement of a podocyte from one site to another, often during the development of a multicellular organism or multicellular structure. A podocyte is a specialized kidney epithelial cell.

Genes annotated directly: involved in, IEA (5):
TESK1, ANLN, KANK2, KANK3, KANK1

Identifier: GO:0090521
Synonyms: glomerular visceral epithelial cell migration
Parent terms: is a epithelial cell migration
